Organism: Homo sapiens
Source: ChEA3 tissue library, colon
Content: genes co-expressed with the factor in samples of this tissue

Co-expressed genes (300):
SLC25A24P2, LIMS1, BARHL2, EPHA8, KRT37, GTF2IP6, SYT9, TENM2, STXBP1, HOXC11, HOXC12, LRRC63, MANSC4, PLAAT1, TMEM183AP1, CTAG2, KCNH7, RP11-810K23.10, NF1P7, RP11-17M15.4, RP11-536C10.20, LIX1, AC003958.1, KRT41P, RP11-810K23.7,
KNOP1P3, LRATD2, MED15P1, KRTAP19-3, OR2H5P, SMR3B, LA16C-60G3.8, DPY19L2P5, ELAVL2, MAP7D2, NXPH1, RP11-1021O19.2, VAX1, RP11-810K23.9, NF1P4, RP11-501C14.7, DLX1, AL022345.7, TUB, RPL13AP, RPS15AP36, COL26A1, RP11-536C10.9, GLP1R, FNDC3CP,
WIF1, MAGEA6, ALX1, GAPDHP22, OR7M1P, SLAIN1, COX7A2P1, RIMS4, ADCY1, MAGEA13P, FAM81A, TMX4, MAGEB6, LRRN3, CTC-235G5.2, ANP32E, MTCO2P16, CTC-412M14.6, SNAP25, SUV39H1, MTATP6P16, IFIT1P1, NUDT11, LOC102724560, AC073415.2,
C1orf105, OR2H2, MAGEA12, DSG1, ST6GALNAC4P1, ILDR2, HSD3BP1, GPC4, BNIP3P17, AK4P5, AC017079.3, CHST10, RP11-146E13.5, FXYD6P2, PPM1E, ENSA, EDARADD, AMER1, CT55, STK38L, RBM11, METTL9, LA16C-4G1.4, HNRNPA1, HDGFL1,
RP11-536C10.5, HPRT1, VN1R108P, PRKD3, RP11-496I2.7, RPRM, RPLP0P1, RP11-325P15.1, SMC1A, PODXL2, RP11-168A11.4, RP11-536C10.10, ELOVL2, AC005682.6, SCML2, AK4P3, TARS2, RPL23AP76, RP11-536C10.15, RP11-703I16.2, FREM2, NANOGNBP3, ATP11C, CTD-2008P7.5, SV2A,
RP11-38J22.2, SLC1A3, WDR38, GDF1, MZT1, PRPF3, HOXC13, TFAP2B, NF1P6, RP11-326L17.1, CU104787.1, NPVF, DBIP2, HDC, UBE2U, KPNA3, RP1-149A16.16, GLI3, APCDD1, LA16C-60G3.5, AL022345.10, TUBB8P4, KRT38, RUMY4, FAM171B,
RP4-597N16.1, HAO2, KRT32, RASL10B, AC017104.4, AC114776.1, ASPNAT, CENPO, CYP4F27P, SSTR4, PHF6, DNM1P49, NANP, SPACA1, FAM47DP, RBM20, AR, UBXN7, ATPAF1, SMCO1, FTLP12, YWHAE, LDHA, RP11-576C12.1, DMRT1,
TPX2, RFC3, CTC-471J1.10, VN1R71P, SLC35B4, RP11-258C19.4, RP11-415I12.2, CHML, RP11-131M6.1, HOXC8, SMC2, SOX14, PHB1P5, IRX5, CSAG4, OR4N1P, LAS1L, RP11-580J4.1, STRA6, SPIN4, PHB1P6, PHF8, NONO, RP5-874C20.7, BSNDP2,
CHST11, PPP3R1, KRT35, LMX1A, AC004383.3, CDX2, CENPL, SNX18P2, AP001331.1, RPS11P1, ZNF849P, CKAP2L, E2F7, COL13A1, FOXL2, QPCT, GNL3LP1, KRT39, SAP130, CSAG1, GINS1, WASF1, FBXO17, SLC25A6P5, AC171558.1,
PRMT6, EN2, EEF1A1P39, CLGN, LRRN4, FAM216A, PLAG1, RPL12P30, SLCO5A1, MREGP1, CST9, GPR179, FOXM1, CAVIN4, DSPP, HERC2P11, KRTAP19-5, GYS2, AC243790.1, TOMM34, RP11-50D9.4, RP11-294C11.3, MED15P6, MAPRE1, PCNPP1,
RP11-573D15.1, RBM3, MSH6, RP11-296E7.1, IGLVIVOR22-1, ODAD4, UCHL1, APEX2, FTSJ1, PRR18, ENOX2, CTB-161M19.1, FHOD3, KBTBD6, AP002414.1, RP11-241F15.10, WNT6, PASD1, BORA, NBPF4, WASF3, RAD51AP1, RP11-370I10.4, RECQL, LDHB,
CTC-756D1.1, GPATCH11, CS, MZT1P2, CSTF2, DACH2, CBS, ZNF300, RP11-496I2.4, TSLIG3A, RP11-447H19.2, RFXAP, RAB39B, STK26, SLC13A3, SSB, PYDC2, YWHAQ, RP11-290L7.3, DPY19L2P4, POLE3, CT45A11P, ESD, KRT74, SENP1

Transcription factor: FOXG1 (forkhead box G1)
